# protein insertion into plasma membrane

Organism: Bos taurus
Source: Gene Ontology annotations
Aspect: biological process
Evidence codes: IBA biological aspect of ancestor; ISS sequence or structural similarity

The process that results in the incorporation of a protein into a plasma membrane. Incorporation in this context means having some part or covalently attached group that is inserted into the the hydrophobic region of one or both bilayers.

Genes annotated directly (2):
- LOC617833 (myelin and lymphocyte protein): involved in, IBA
- MAL (mal, T cell differentiation protein): involved in, ISS; IBA

Identifier: GO:0098737
Parent terms: is a protein insertion into membrane
